RBPMS
Homo sapiens, Harmonizome dataset Pathway Commons Protein-Protein Interactions

RNA binding protein with multiple splicing. This gene encodes a member of the RNA recognition motif family of RNA-binding proteins. The RNA recognition motif is between 80-100 amino acids in length and family members contain one to four copies of the motif. The RNA recognition motif consists of two short stretches of conserved sequence, as well as a few highly conserved hydrophobic residues. The encoded protein has a single, putative RNA recognition motif in its N-terminus. Alternative splicing results in multiple transcript variants encoding different isoforms. [provided by RefSeq, Jun 2013] (NCBI Entrez Gene Database, 11030)

Link: http://www.ncbi.nlm.nih.gov/gene/11030
Set type: interacting protein
Association: protein-protein associations from low-throughput or high-throughput protein-protein interaction data
Measurement: association by data aggregation

Genes (61):
RBFOX1, RBFOX2, ENKD1, OTX1, FASTK, EWSR1, CDC23, NEU4, EYA2, ATXN1L, ZNF581, STRBP, SERF2, FXR2, CCNK, POM121, DVL2, RAMAC, VHL, SF1, RABL6, HOXB9, TOLLIP, GSE1, FOXS1,
DAZAP2, CDC42EP1, RAD54L2, QKI, MVP, LRRC41, EGLN3, C1orf94, MGAT5B, CCER1, ARHGEF39, PDLIM4, ATXN1, KIF1A, PIN1, PHF1, PITX1, RHOXF2, ZC3H10, CNNM3, LZTS2, SMUG1, TRIP13, PER1, ATN1,
SPMIP9, TBX6, SPATA8, GRAP2, HOXA9, DTX2, ARHGAP9, FRG1, PRKAB2, HEYL, HOXA1
